Transcription factor: toe (twin of eyg)
Species: Drosophila melanogaster
Database: TFLink, small- and large-scale evidence

Targets (29):
pre-mod(mdg4)-X pre-mod(mdg4)-W CG13016 CG34126-RB CG13018 CG42775-RA CHMP2B mRpL41 pre-mod(mdg4)-AD pre-mod(mdg4)-U Rme-8 pre-mod(mdg4)-C CG8079 Mtl Tcs5 CG34126 pre-mod(mdg4)-V pre-mod(mdg4)-AB Gcn5 pre-mod(mdg4)-AE Rnp4F Tina-1 Rme-8-RA CG8892 pre-mod(mdg4)-Y
ver pre-mod(mdg4)-E E(z) CG5611
